# CAP and C-type lectin domain containing (CLEC18)

Organism: Homo sapiens
Source: HGNC gene groups

References: PMID:26170455.

Members (3):
- CLEC18A (C-type lectin domain family 18 member A)
- CLEC18B (C-type lectin domain family 18 member B)
- CLEC18C (C-type lectin domain family 18 member C)

Identifier: HGNC group 1487
Parent terms: subgroup of CAP superfamily
